Organism: Homo sapiens
Source: Enrichr library Rummagene signatures
Set type: gene sets mined from supplementary tables of open-access papers
Resource: https://rummagene.com/

Labelled down (62):
SRM PTBP1 ATF5 EIF4G2 ZPR1 CALU PSMD8 PFKM JTB TFRC MLLT11 MRPS11 CDK4 HSPA4 COPB2 SNRPC CCT6A HYOU1 SAFB BYSL FASN ATP5MC1 NPM3 HCCS TMEM109
RABEPK CCT5 AHSA1 PRMT1 PGK1 TIMM17A MMP15 SQLE HSPA8 WNT10B EMP3 IMP4 ADRM1 CSE1L ELOA TGDS FAM89B SIT1 ID2 UBE2L3 SF3A3 HSPE1 CHUK LRRC32 BMP1
EIF2B4 IFI30 RABGGTB ATP5MC3 UBE2L5 NDUFA9 TMED2 ALDH4A1 PSMD5 BTK SLC29A1 MRPL12

Gene list: PMC7754672-JEM 20201699 DataS1.xlsx-mTorc1 targets-PENG RAPAMYCIN RESPONSE DN
Study: PMC7754672
